Organism: Rattus norvegicus
Source: Gene Ontology annotations
Aspect: biological process
Evidence codes: ISS sequence or structural similarity

Genes annotated directly (1):
- Sirt7 (sirtuin 7): involved in, ISS

GO term: protein deglutarylation
The removal of a glutaryl group (CO-CH2-CH2-CH2-CO) from a residue in a peptide or protein.
Identifier: GO:0061698
Parent terms: is a protein deacylation
